GO term: wound healing, spreading of cells
Species: Sus scrofa
Database: Gene Ontology annotations
Description: The migration of a cell along or through a wound gap that contributes to the reestablishment of a continuous surface.
Identifier: GO:0044319
Synonyms: cell migration involved in wound healing epiboly
Parent terms: is a cell migration; part of epiboly involved in wound healing
Child terms with annotated genes: wound healing, spreading of epidermal cells (8)
Aspect: biological process
Evidence codes: IEA electronic annotation; ISS sequence or structural similarity

Genes annotated directly (1):
- RHOA (ras homolog family member A): involved in, ISS

Genes annotated directly: involved in, IEA (5):
- ARHGAP35 (Rho GTPase activating protein 35)
- CD44 (CD44 molecule)
- DDR1 (discoidin domain receptor tyrosine kinase 1)
- PDCD10 (programmed cell death 10)
- PDPN (podoplanin)

Further genes annotated to more specific terms (8):
- ADAM17 (ADAM metallopeptidase domain 17)
- ARHGAP24 (Rho GTPase activating protein 24)
- COL5A1 (collagen type V alpha 1 chain)
- HBEGF (heparin binding EGF like growth factor)
- ITGA5 (integrin subunit alpha 5)
- MMP12 (matrix metallopeptidase 12)
- PLET1 (placenta expressed transcript 1)
- WNT7A (Wnt family member 7A)
